Factor: LMNB1 (lamin B1) (part 4 of 5)
Species: Homo sapiens
Database: GTRD 20.06
Method: at least one ChIP-seq meta-cluster of the factor in the promoter, -1000 to +100 bp from the transcription start site

Bound genes, continued:
ENSG00000235912 EIF2AP2 USF3 ENSG00000272446 PCP4 AC034195.1 ZNF276 HECW2-AS1 KDM2A RN7SL356P TMEM218 RNA5SP287 ENSG00000232487 MPPE1 ZNF831 MYH6 DDX17 ENSG00000250315 RIOX2 ENSG00000227538 ENSG00000230398 RNU7-23P STX6 DKKL1 MIR331
MASTL PSME2P4 GABRG1 ENSG00000267767 CA2 VTRNA1-2 SNORD19B AC104461.1 TIMELESS RPL10AP1 TAF1D BRWD1 AC026191.1 LINC01252 MIR4511 MACROH2A1 RNF20 FHOD3 MTATP6P11 TMPO-AS1 CHD7 RN7SKP125 AC087501.3 NANOGP6 MAGEB10
EXTL3 ENSG00000235847 ENSG00000241069 KRT8P36 OR10Y1P AP001157.1 AC009432.1 MIR128-2 FOXO6-AS1 GLT8D2 CEP63 ZNF236 ENSG00000236822 DMRTA2 ENSG00000254308 RN7SL448P ENSG00000197214 AC007342.1 GUCY1B2 RNU6-221P ENSG00000277572 ENSG00000258826 BCAS3 ENSG00000223436 HPSE2
ENSG00000270902 SDHA GTF2I GLG1 RBMS2 AL390816.2 RNU1-19P MRPL35P4 ENSG00000233846 DUX4L32 CRLF1 PPIAP88 AC110760.1 EPSTI1 GVINP1 LOC124904917 LOC115308161 LOC107984948 ENSG00000237358 MPO SNPH ZNF684 ENSG00000235592 GRM8 ACSS3
C1QTNF1 FICD MTMR10 SORBS1 ZMYM2 ITLN1 FAM169BP RN7SKP7 LINC00485 PKN2 SNRPB CEP85L CLSPN ENSG00000253784 SELL ECHDC1 CNNM2 HELZ DNAJC16 KCNN3 ENSG00000225879 DMAP1 AC127496.4 AC092431.1 LNPEP
LINC00487 ENSG00000279054 ENSG00000257989 ENSG00000225746 TRBJ1-5 NCBP2 AC016751.2 ENSG00000253879 MS4A14 ZSCAN9 KRT19P1 RN7SKP195 AGO4 TDRD6-AS1 ENSG00000263125 ENSG00000223429 SINHCAF FAM180B CPNE3 SGCD ENSG00000234925 PRCC MYBPC1 PAM ENSG00000230964
ENSG00000280082 ZFHX2 ENSG00000232044 GLS TUBD1 RNU7-99P COPZ2 RNU6-533P ENSG00000111671 TSKS RPS3AP20 PPP2R5A ENSG00000278319 MIR6788 PTPN3 ENSG00000063587 STOX1 ENSG00000259060 RBP2 HDGFL3 H2AC7 ENSG00000270859 STK3 SAA2 FMC1
ENSG00000268957 FRMD7 SH3YL1 ENSG00000266844 RNVU1-31 MACROD2-AS1 ENSG00000230457 WDR74 TBX15 SOFU1 LOC124900309 BUB1 RBM23 OR10Q2P MSANTD2-AS1 GPR39 ENSG00000229104 KIRREL3 AC027514.1 DYNC2I1 ENSG00000270634 CPSF1 SMG5 SORBS2 ZNF350
PRDM4 ANKRD26P4 IQGAP1 ANOS1 PBRM1 MYH2 ACTG1 AC022447.3 NEK3 RN7SKP260 BCAP29 MSH3 RNU2-13P ENSG00000229473 ASB5 LINC00244 ENSG00000259585 RPS24 RNA5SP338 DUS2 AC026950.2 NADK PRKACB IGHVII-65-1 ZNF331
MT-TF UGT3A2 AHSA1 RN7SL60P ENSG00000260347 POM121C BABAM2 ZBED2 ZNF221 ENSG00000229598 SETD3 AL049812.2 RTKN KNCN AC007881.2 DMBT1 LOC100422638 RNY4P29 VIPR1 LOC102546299 ACTA2-AS1 AC006055.1 SALL3 ENSG00000274520 TMEM161B
LINC03064 AC104777.2 USP26 RNU2-63P IFI16 MIR1208 ENSG00000251735 LOC100133127 ENSG00000254952 AC005899.8 AC019193.2 GNPAT HERPUD2 AC114741.1 OSGIN2 CCDC47 AC016588.1 MCF2L UBE3B MIR5688 ENSG00000233979 PIGR DUX4L17 PCNT AC018809.2
PROZ ENSG00000249363 ENSG00000236636 LINC02532 AL121890.3 ENSG00000275054 CHAMP1 AC079340.1 COX10-DT NCOA2 AL356966.1 ATG2B ENSG00000259280 ENSG00000149557 AL133372.2 RTF1 LRCH3 RPL18AP3 NFRKB DDOST RPL12P36 ENSG00000214132 ENSG00000248375 LOC101927661 AC103808.6
PRPF4 RPL35P6 RN7SL18P AC092653.1 ENSG00000278513 TRIM69 SCYL2P1 ENSG00000271526 ENSG00000254104 DNAJB14 ENSG00000259020 GAD1 FBXL4 PLA2G7 SCAI IL22RA1 LGR4-AS1 RN7SL130P PON1 ZNF493 PPP1R12A RYK ITGA4 ATP10D ENSG00000215589
ENSG00000280773 MT-ND3 ENSG00000233797 NSMCE4A DCST2 SPIDR AL365356.1 OLFM1 PTGR2 LOC124903567 LINC02853 ENSG00000266416 ENSG00000237174 TRPV6 MIR100HG PLEKHA3 ENSG00000270706 HMGN1 ENSG00000225797 POU6F2-AS1 MAGT1 RUSC1-AS1 ENSG00000219582 ENSG00000238173 AL358335.2
LOC101927040 IWS1 PCSK5 OR14A16 ENSG00000251521 RNU6-593P ENSG00000268140 ENSG00000223653 MAP4K3-DT ZNF730 MIR5588 SCYL1 CAMKMT ENSG00000229442 SUCO LRP12 ENSG00000232342 ENSG00000217178 LOC100507562 PACS2 INO80D SENP6 ENSG00000225194 CAMK1G MED30
MIR8067 ENSG00000219986 ATP13A1 RN7SKP144 RNA5SP120 CEP44 ZNF560 DUX4L26 ENSG00000253785 ENSG00000238755 OSCP1 NKIRAS1 WWOX ENSG00000230551 RNU6-1179P LINC02790 ADAMTS6 RPRD1B AL583859.1 RPL17P8 NIN ECD IGHV3-22 AL365204.2 ENSG00000254496
SCHIP1 LOC102723604 PPIAP56 AGO2 RPL23AP78 AC011897.1 CLEC3A KATNIP ENSG00000249494 ENSG00000246982 KNL1 FLOT1 PDHA1 C2orf78 HAVCR2 AC008494.2 RGMB-AS1 GPR151 EXT2 AC099063.1 GOLGA7 ENSG00000253329 FN3K SLC66A3 PIK3C2B
LOC124906135 ENSG00000278908 ASXL2 ENSG00000255627 RNU6-613P LOC124900242 RNU6-328P AGFG1 LRRC47 PPIAP93 AC020909.3 LINC03107 SUPT20H ST3GAL2 ENSG00000226843 ELFN1 ITPRID1 PARP6 AC005899.7 LOC401957 RPL22L1 IST1 NBPF17P CHRDL1 ENSG00000226644
SSR3 ENSG00000258679 CTAGE16P CD3G DBR1 ENSG00000216475 HOXD3 ENSG00000234683 CPA1 CD8A ENSG00000280251 SMG1P3 LINC01914 MTND5P19 SLC26A4 GLRX2 C9orf153 PPATP1 LOC105376892 AC012363.1 RPL13AP11 CD101-AS1 ENSG00000258316 ENSG00000236118 AC012560.1
CELF6 ENSG00000204818 BNIP3P26 JAG2 RPL17P1 RPL24P7 DYNC2H1 SLC6A17 MFF ATP2C1 CORO1C TMEM256P2 ENSG00000267591 UAP1 ENSG00000259167 TDRD10 TUBGCP5 ENSG00000277217 AGRP DDX10P2 EPB41L4A-AS3 GID8 AC009118.3 CCDC3 RPL36AP17
IGHV3-21 AC027451.1 KIFBP ENSG00000231386 XAF1 DCAF13 ENSG00000131885 RNU6-342P DEFB130C TRBV6-8 AKT2 MIR1207 CFAP221 BX470209.1 AL441943.2 SNHG17 ENSG00000274397 PISD ZNF516 GSDMC SYNCRIP AC005197.1 LINC00626 ENSG00000249245 ENSG00000267689
BIRC6 FBXO48 AL590483.2 RUNX1T1 ATP6V0A1 LINC02529 SPDYE2 AC022447.6 SNRPF COL14A1 LINC02033 AC008033.3 GASK1A TUBB4A SUN1 RN7SKP8 SLC25A40 SELE OR14A2 ZNF439 CDK5RAP3P1 AP4S1 TGM5 MRPL20-AS1 FAM86HP
ENSG00000257991 ENSG00000197099 ENSG00000267144 AXDND1 TPR ENSG00000219700 ACOXL ENSG00000279686 LRRC52-AS1 RDH12 POMT2 AL160290.1 GRM1 RNA5-8SP4 LINC01310 PHOSPHO1 ROBO4 VAV1 ENSG00000279193 STIP1 ENSG00000256591 VEZT DPPA3P6 LOC340512 LIPC
AP005121.2 RN7SL526P AF131215.2 TPTE2P7 EPHX2 SNORA24 AL592402.1 ARPC2 AC109462.2 PDLIM1P4 AC084211.1 PSMD13 FOXP1 AIDAP2 AC106900.1 AC011120.1 ENSG00000261472 LOC100419701 HAL LINC00856 OR1R1 BRINP1 LHFPL7 LINC02057 TRMT44
ENSG00000262803 GNG12-AS1 EPB42 ENSG00000270917 LOC124900564 ENSG00000216624 ENSG00000258033 AQP4 SCEL-AS1 ENSG00000229101 RNU6-766P ENSG00000229401 ACTN1 MRPL21 ENSG00000269181 VDAC2 ENSG00000262961 ZNF462 ENSG00000248019 NRCAM ENSG00000249249 CSMD2 ENSG00000235635 ENSG00000250971 RNF216P1
LNC-LBCS ENSG00000235829 CXCL2 APLNR GEMIN5 AL109811.2 TRIO MSANTD2 IGLV3-6 EIF2AK1 SLC8A1 NID1 MT-ATP8 PLCD4 CRYBG1 SIGLECL1 GPR171 AC064874.1 RNU6-1203P MIR372 ENSG00000257405 TMEM183AP5 AC013394.1 KLK7 ENSG00000232375
BMPR1A ENSG00000224334 IRAK1BP1 EPB41L3 FMR1 RNA5SP105 ENSG00000241211 KY AADACL4 FER ENSG00000244183 R3HDM1 PAH ZACN LRRC49 TRAJ57 ENSG00000270587 FTOP1 RNU6-969P COXFA4 YTHDC1 ENSG00000226147 RETREG2 ENSG00000214322 PDE11A-AS1
C8orf34-AS1 LOC100128993 SLC39A14 ABCC1 ENSG00000256209 ENSG00000237806 ACOX1 ZNF566 ENSG00000251204 MED12L FCGR3A LOC105373346 OGT LINC01275 RPL21P28 ATG13 TBC1D1 GLRX RPS4XP16 ENSG00000238021 PALLD RPL21P96 ZBTB14 ENSG00000279921 ACAP2
ADAMTS20 TDRD9 UBC TASOR2 WASHC4 CTSBP1 ATP13A5 ENSG00000280338 DDX43P3 ZEB2-AS1 ZNF45 ENSG00000237298 ARHGEF10 ENSG00000267116 CKAP2LP1 AL589642.2 ENSG00000259747 FSHB KRT26 LINC02930 ARHGEF16 PSMC6 MIR874 KIN SOCS5P1
FPGT ENSG00000256640 RPL23AP90 ENSG00000254988 ACSL5 SPAM1 RBM33-DT RANGAP1 ENSG00000279343 RNY4P37 ENSG00000225730 ZNF300P1 PCDHB17P GLUD1 ENSG00000255830 AL033504.1 ELMO1 SCN8A TMEM183AP1 RBIS VGLL1 RPL13AP19 ENSG00000217261 ENSG00000229992 ENSG00000231378
SERPINA10 VN1R80P ENSG00000238076 AL049612.1 TTC4P1 ENSG00000178631 MIR6085 SP140 ARIH2 ENSG00000251308 TUBB8P5 ENSG00000228043 APOL3 A2ML1 IRX6 ENSG00000249485 CLPX PLEKHF1 BTBD7 RPL37P6 LOC107986453 DNAH8 ENSG00000280017 ARAP2 AL050343.3
AC013468.1 ENSG00000241022 LOC105369147 SCN3A ENSG00000250921 KDM1A LOC105369995 ZBTB20-AS5 RNU6-363P HNRNPCP8 ENSG00000226803 YWHAE AL365184.1 ENSG00000283430 ATG16L1 CAMTA2 ENSG00000272053 ENSG00000278945 SAYSD1 LOC124904631 PTPN2 GTF3C3 NR3C1P1 RPL9P27 ENSG00000204352
AC136628.4 ENSG00000275315 TMEM8B LINC03199 CDKAL1 AC097461.1 LGI4 KMO DDI2 PIGUP1 ENSG00000255146 ENSG00000251078 ENSG00000228799 ENSG00000279059 AL390860.1 CYP3A51P BFAR LOC101930276 KNTC1 AP003119.3 YTHDF3P1 MSI2 ELMOD3 ENSG00000226388 FOXRED1
SLC12A1 ASGR1 C4orf50 TRIM29 AP2M1 CCDC112 ELAVL4 LINC02159 ZNF148 ROPN1L ENSG00000271253 RNF170 MICB LINC01283 MIR619 LPIN1 TXNRD2 RN7SL456P GKAP1 TRIM4 INPP5D NR2F1-AS1 LRRD1 ENSG00000250391 HMBS
MIS18BP1 COCH PIK3AP1 ENSG00000278106 PIP4K2A ZNF618 SMARCC1 FAM110C CFAP418 ENSG00000273167 CFAP52 PSMA3 CBLB ZDHHC2 ENSG00000223715 SLC16A1P1 ATP5PDP3 CHIA ETNPPL GAPDHP54 AC025262.1 AL603832.1 PCID2 SPATA2 SIGLEC10
RNU6-832P IER3IP1 MRPL22 UBE2U ENSG00000279421 B3GALNT1 ZNF534 CYP24A1 ANXA7 LOC105375747 ENSG00000271251 MIR3649 CIRBP-AS1 COLGALT2 AL390862.1 PELO-AS1 ENSG00000232832 AOAH UGT1A11P ENSG00000282804 ENSG00000270927 SF3B2 TRBJ2-2 ENSG00000231653 VN1R71P
SPOCK1 ENSG00000269584 SERPINA4 UTP18 MIR6076 ENSG00000225427 ENSG00000197376 ENSG00000176857 MTND2P12 ENSG00000214273 SNORD115-37 ENSG00000253631 HOXB3 AC055764.2 FAM135A RPSAP23 WDR37 DEFB135 PLAAT5 RPL7P28 PPP4R3B FAM149A SLITRK3 HTR4 OR13A1
PAXBP1-AS1 ZNF639 LINC02303 SERINC2 LINC02133 C5 RN7SL760P NDUFB1P2 ENSG00000269516 AC130650.2 RPL37P5 SSPOP ZNF268 LRP6 SNORD115-2 PELI2 UGT2B15 ENSG00000279836 AL139384.2 ZZZ3 EFCAB7 ENSG00000279209 UPF3B THSD7A RPL36A
DDX18 ENSG00000229161 AL049646.1 ENSG00000279001 TRIM25 AMFR KRTAP9-10P ASB9 AC012506.1 LRRTM3 ABCC8 AC092070.3 NR2E3 HNRNPA3P14 DGLUCY LDHB SRP54 RPS15A INTS8 ENSG00000204584 CYP1B1-AS1 LOC105370586 RPS29P19 LRRFIP1 TSSC4
MIR4480 ENSG00000234658 RNU6-862P FGD5 RNU6-729P ZNF16 NDUFS1 PHF11 STAU1 STK25 RGS9 ENSG00000229612 DHX29 NCBP2AS2 CAV2 ZNF567 CPVL-AS1 ENSG00000277492 ENSG00000267220 MIR3128 ARRDC3 NR1D2 IKZF1 ENSG00000242324 ENSG00000228685
ZNF540 ARHGEF12 AC007608.2 ACSL4 NAB2 KRT18P52 FAM76B R3HDM4 SNRNP27 WIPF1 AL357518.1 DDX60 AC138904.3 BMP3 H1-3 CERKL IL10RB C2orf92 ENSG00000250980 ACAA1 AC021351.1 KCNQ1 FIRRM ENSG00000223976 RIMS1
RNU6-875P OTOG RNU6-562P ENSG00000228437 AL138955.1 ENSG00000227261 AC073987.1 GALNT15 ENSG00000230729 TTLL5 ENSG00000257954 CROCC ANKS1B ZFYVE16 RPS2P10 SLC35F5 OR10H3 BRD7P1 ENSG00000280241 ENSG00000226652 SRGAP1 FAM149DP PPP1CC RPL23AP12 PIP4K2C
LINC02279 TRIM64C HLTF LINC00635 SLC36A1 SNRNP200 RNU6-1156P TTR AP001116.1 PABIR2 MIR184 AP000146.1 DCAF8 RNA5SP431 ST7L ENSG00000213331 ENSG00000276210 RPL7AP10 AC015574.1 MYO10 FMO4 EEF1AKMT2 MRPS16 ENSG00000226394 LINC01235
ZNF317 AC010834.3 LOC730338 ENSG00000223488 CALB2 ENSG00000228806 INO80E ENSG00000260851 AC040963.1 MOV10 LOC400036 BNIP1 GATM CACHD1 MSI2-AS1 STRIP2 TSNAX TSEN2 IQUB AL390778.1 MTBP GPR155 MIGA2 AC010451.1 OPN3
AC093904.1 ENSG00000267786 JAKMIP3 RNA5SP46 RNU4-18P CARS1 ENSG00000225928 PRKCH OR51Q1 ENSG00000258051 ENSG00000237639 AC022903.1 RNU6-893P ENSG00000233691 ENSG00000270440 ENSG00000279364 ENSG00000213131 MTCYBP27 GAPLINC NOS1AP PRDM15 BRAF EPB41L5 ENSG00000214815 NAV2
RN7SKP37 HSD11B1L RNU7-97P PDE8A FMN2 SLC35H1 PTPN12 DUOX2 XKR4 TM6SF1 C8G ENSG00000218561 ENSG00000251209 TMEM40 ENSG00000229032 SKA3 CES5A ILF2P1 RNU6-597P LOC101928565 ENSG00000255977 ENSG00000231930 AC105265.4 OR5AC4P AOX1
ANO4 PLEKHM1 PPFIBP1 CAPN6 SNORA46 YBX3 DGKA FYTTD1 INPP4B TOP3A RN7SL252P AC012467.1 CUX1 NDP SRP14-DT RNF19A RPL32P20 PRDX6-AS1 ENSG00000250646 ENSG00000269681 STXBP6 ATP5MK SERPINB10 ENSG00000231261 POGLUT2
ENSG00000213690 ENSG00000174715 DMTF1 LLGL2 MIR106AHG LY96 FAM21EP RPL31P20 ZFP36L1 ENSG00000255331 KIF27 VAT1L ZC3H3 NLRP1 HLF ENSG00000262950 LINC00261 ARNT2-DT LARP7 ENSG00000228122 LSM14A KBTBD4 ENSG00000214067 TRPC7 KLHL3
BAZ2B AL359706.1 TTC28 OR5BS1 CAP2P1 ENSG00000274923 ENSG00000233047 ENSG00000230258 ENSG00000214743 DCBLD2 ENSG00000213987 ZNF223 AL604028.1 ENSG00000252537 TRAV8-3 ENSG00000231529 GRB10 GOLGA2P9 NDUFB4P3 AC097103.1 ALG10 NKX3-1 LINC01811 KPNA4P1 GAB1
IGFBP7 RNU6-867P MTCYBP41 AP001432.1 TEKT3 ENSG00000229172 ENSG00000232054 ENSG00000232486 GCLC LEF1 TASP1 ENSG00000250517 MATN2 ENSG00000283366 MBOAT2 OR2W1-AS1 LINC01501 LOC100422263 ENSG00000270759 AC068389.1 ENSG00000235390 AL391069.3 AP001020.1 TM2D1 TMEM233
ARK2N ENSG00000276755 PDK1 PDE11A BEST3 TRPT1 CTAGE11P LPAR4 AC005692.1 MREG ENSG00000164616 PRKD1 ENSG00000225580 VN1R40P LY86-AS1 RNU5A-1 LRIT1 LINC02153 ENSG00000275944 CSTF2T AC078842.1 GARIN5A SLC30A6-DT ZNF549 ENSG00000254555
MTND1P26 ENSG00000257065 CHN2 ARF6 MIR371A USP4 LOC102723324 RNASEH2B ZBED5 BNIP3P24 RN7SKP29 IL32 LINC02391 DMD ADM2 C15orf32 LOC124902694 ZEB2 LIMA1 EFTUD2 CXCR2 TCF25 MATN4 ENSG00000238165 RNA5SP334
ENSG00000272647 CDK5 EPRS1 RPL23AP34 RAG1 ENSG00000239351 C1QTNF3 BCL2L1 RTCB ENSG00000251775 KRT8P44 ENSG00000234283 HSPA9 HSPA8P7 CNOT9 RAB6B CYLD-AS2 TEX13D ITPK1 PRIMA1 WDR48 ICA1L ECHDC2 AP001267.1 PLA1A
ENSG00000224465 ENSG00000206702 RNU6-1329P CCDC122 RN7SL116P ENSG00000267554 ENSG00000267150 AL031674.1 CCNG1 SLC22A23 IL2RG ENSG00000260537 ZNF571-AS1 AC015522.1 AC144833.1 LOC107984574 ENSG00000258016 LOC124900184 ENSG00000279388 RN7SL384P ACAA2P1 NUFIP2 AC078905.1 WSCD2 EPB41
POLE SNTG2 ENSG00000237679 ASB16-AS1 RAB7B RNU7-164P LINC01432 SNORD71 LOC112268173 RPS3AP29 MSL3 RNU6-301P MT-RNR1 ADAM9 KCNK1 RNU4-2 ENSG00000256450 AL137244.1 HSD17B2 MOXD2P AL445193.2 CENPK NR1H2 ENSG00000261637 SMURF1
SNORA6 ENSG00000235957 AC127024.2 LUC7L2 NUAK1 TRAF1 RNA5SP425 MIR100 EFR3A KLK11 PPFIBP2 BCL2L12P1 NAP1L4P3 PPP1R13L PHACTR2P1 TOX2 ETV4 CHRNA2 RNA5SP224 SERPING1 AL583856.2 AC091887.1 STAU2-AS1 ENSG00000283652 ENSG00000228848
ENSG00000237672 SMLR1 ASPH VKORC1L1 COBLL1 DLG3-AS1 RN7SL452P PEX19 COX20 AK3P4 RPS15AP24 ITIH4 ZNF782 LINC03007 AC073333.1 IGHVIII-76-1 AC087627.1 ENSG00000256879 CCDC40 AC068944.1 TMEM131L ENSG00000280254 TSC22D2 MRPS10 MIR759
FBXW11P1 LOC100128373 LOC124903590 AC069307.1 PUM1 LOC124903416 MIR7976 NAA50 AC026356.2 AP005271.1 SNORD3J GPBP1 AC007491.1 FAM184A TPH1 CYTH1 ENSG00000283584 RPL23AP52 SMIM7 POLD1 AC035139.1 BBS5 PCNX4-DT SHANK2 RNU6-24P
POU5F1P4 LINC02991 RNU6-492P MTND3P23 AC013799.1 PABPC4 PLXNA4 GBP1 PRSS55 ENSG00000280242 AC068722.2 ENSG00000120341 AL121768.1 SENP1 ENSG00000258971 TRBV2 AP000842.1 ENSG00000229704 INSYN2A IGF2BP2-AS1 NOL8P1 INAVA ENSG00000236869 PPIAP83 ENSG00000228095
ENSG00000235522 AC010745.3 ENSG00000241810 ENSG00000279953 PIGA RNU6-573P RNU6-610P TDH-AS1 SAXO5 RPL31P55 EXD2 KCTD10 MTR ARHGEF2-AS1 MAJIN COXFA4L2 ENSG00000231150 ZGRF1 NTPCR TYR AC004888.1 ZPBP2 ENSG00000237978 ABCF2 ENSG00000273784
SSX2IP ENSG00000269580 PBLD ENSG00000249489 HS2ST1 MYZAP DNAJB11 RTBDN MIR518A2 RPL31P63 ENSG00000250516 NOX3 ZSCAN5B DORIP1 MIR5583-2 TOMM7 ENSG00000242727 ENSG00000230046 KRT7 HLA-DRB5 AC103691.2 FGF12 ENPP7P4 PHACTR1 IKZF4
SNORD116-21 SASS6 DDX25 MIR3689B SLC38A6 IFT74-AS1 SNORA41 SWAP70 LINC03066 STK38L KRT8P5 HEY1 ENSG00000267360 NBDY ARL6IP6 TTLL2 KTN1 SPINK8 CMKLR1 ENSG00000236257 GTPBP3 ZNF585A AC245427.1 SAG MTUS2
ATP13A4 MRPL57P8 POLG NELFCD AL033384.2 TRPM6 TEX11 CASP7 NSMAF TRIM2 ENSG00000230191 ENSG00000260729 LINC02266 ENSG00000249301 PYDC2 ELF2 ENSG00000214886 RHEB DAB2 NIBAN3 AC091685.1 PLSCR4 VPS50 EWSR1P2 CERS5
RNU6-733P AC108727.1 CLOCK ENSG00000256385 SORD SERPINI1 ACAD10 ENSG00000214110 DST ZCCHC2 AC122688.2 IRF8 RRP15 PRRG1 ENSG00000229815 ENSG00000200091 CIB4 NOP56 LOC124900560 ZC3HC1 RN7SL183P RNU6-136P NQO1 HTT CCT6A
RNA5SP207 ENSG00000271855 TMEM132A PCSK1 CLCN7 CFAP91 ENSG00000226745 XPNPEP1 TRPM1 LIMCH1 AL109659.2 RN7SL827P NYAP2 LINC02872 LINC02955 CCSAP LINC01550 SLC39A11 PECAM1 MTND5P2 CEP104 ENSG00000260576 AC091544.2 MCCC1 GPR31
RNA5SP177 IDO1 ENSG00000258230 OPCML DHRS4L2 LINC01345 RNU6-786P RNU6-1 MIR130AHG RNPC3-DT ENSG00000242411 ARHGAP24 HYOU1 CES2 RBM47 ENSG00000243568 TBXT ZNF638 AL109954.2 ENSG00000259137 RHBDD1 ENSG00000240048 RNA5SP461 LINC01584 ENSG00000226558
ENSG00000259084 ENSG00000248222 ATL1 RNU6-805P CCR6 EPS15 C12orf74 USP25 MROH1 HRH4 MPP1 DUSP1 ZNF510 WASH3P ENSG00000233377 ZRANB1 LOC105373390 AP003306.1 AL138689.1 ENPP3 ENSG00000182621 ENSG00000227725 RNU2-39P RPL34P29 AC027807.2
TUBB8P4 CFTR AC022364.1 AC005480.1 ENSG00000253691 ENSG00000225808 NMNAT1 RNU1-155P CPNE8 AC005614.1 HPR CHAF1B ENSG00000196433 RNU4-81P RNU6-78P AP002505.1 LINC01985 OR7E149P LRRC8D CLTB ENSG00000229758 ENSG00000243024 GAGE13 RPL7AP22 IGKV2D-40
ENSG00000280349 DSTYK TLK2 ISG20 ENSG00000255014 MON1B VCX SDF2 RN7SL793P LBR ENSG00000258452 ZNF592 SNTG1 AC008269.1 SMIM23 AL355314.1 PBOV1 LOC122526780 RNF216 KLK9 MTMR3 AC007566.1 SNORD51 AC122138.1 RASSF5
SIRPG-AS1 CSMD2-AS1 MYL2 VSIG10 AL157414.2 GGT1 BLOC1S6 ENSG00000198948 ENSG00000281721 SASH1 GUCY2C RPL31P11 SELP ENSG00000227363 RNU1-46P LINC02611 ENSG00000249098 NLRC5 BCL11A ENSG00000267384 DPYSL3 ENSG00000255726 BPGM TRAJ2 C1S
RNA5SP259 TARDBP CCDC149 HRH2 LORICRIN AC104964.4 MMP20-AS1 ZNF212 EIF3LP2 EMC1 ENSG00000267779 TFF3 AP000753.1 TPCN1 COLQ RNF222 HBP1 MIR3129 CRELD2 LINC01414 KAT8 PCDHGB6 ENSG00000219201 TAF7L RN7SL465P
VMO1 CEP192 AL157786.1 OR5T1 ENSG00000264311 AC113347.4 RPL32P6 AP001267.2 MIR218-1 IFT27 ENSG00000213120 PECR PGBD5 PLOD3 RPL12P23 FAM76A ENSG00000272274 ENSG00000257390 OAT ELOCP24 PIBF1 NFAT5 ACSM3 DIAPH1 ENSG00000213530
AC069437.1 SLC4A7 AC027020.2 FRMD6 ENSG00000283381 RN7SL733P DUT-AS1 ENSG00000237691 DPM2 LURAP1L NCDN RPL23A KDM3B LOC391741 ELAVL2 SNX12 AOC1 ENSG00000249345 SAMSN1 PPP6R3 AP3B2 FRMPD4 SERPINE2 HECA G3BP2
TDRD5 PLAGL1 STK31 COQ5 RPS3AP34 DDX18P2 SLC60A2P1 EPHA4 POT1 SORBS2-AS1 OR7E116P RN7SL240P MKRN1 AC004160.1 LINC00904 SLC31A1 AL139407.1 BRF2 ACTR3 FGF7 PLXNB2 AC015908.3 AC010907.1 LINC01234 SPDL1
AC090365.1 TMEM130 RPL7L1P12 AC020743.1 AC124045.1 GLYATL1P2 AP2B1 NETO2 LOC124900522 TAB2 ENSG00000250299 TPMT ENSG00000250190 ENSG00000227738 RBPMS STK32A ENSG00000277670 MPHOSPH6 ZMYM4-AS1 AL365330.1 ASB17 AP003471.1 ENSG00000244556 PKP4 VSTM4
TRGV5P CXorf66 MED8 AC011754.1 LOC124901507 ENSG00000213985 KHDC1-AS1 FANK1 LOC100131041 MRGPRX6P ITGA11 ENSG00000267634 RBM39 ZNF43 ENSG00000258284 DEFB133 CIMIP5 LINC01511 TRIM35 LOC124901635 RPL17P3 SLC25A6P4 CLCN1 CFHR1 AL133255.1
IFT88 ENSG00000229037 IGHG3 PTPN21 ENSG00000213157 ZMPSTE24 HOXB8 CLIP1 LOC124902013 RNU6-1136P SLC9A9 AC006058.3 LOC124900524 ENSG00000249085 ENSG00000253346 AC004241.3 AC007389.5 ENSG00000234898 NLRP9 HLA-K LINC02253 LOC101927269 CDHR1 ENSG00000235993 SRSF1
CNTLN SHE DLG1 CTNNA1 ENSG00000272154 AC078883.2 LINC03002 MRPL35 PHC1 SPOPL DCHS2 LTK FXYD6 TACC2 ATP13A3 GCNT4 FYN LINC02245 NDRG3 ENSG00000250938 ZBTB35 RIOK2 RNF212B AC009806.1 LINC02205
MUC12 RPS13P1 ENSG00000279099 SGMS1 DSP DRC11 LINC00689 VSTM1 ENSG00000145979 RNU6-367P SAA4 CALML3 LINC03103 ENSG00000223908 RNU6-199P KRABD1 BRD3OS AC107079.1 ENSG00000280261 CLK4 SKAP1-AS2 SNORA51 RPS15AP25 OR2L13 ZNF571
ENSG00000243822 RNU7-176P SLC51A ENSG00000274212 CAPNS1P1 TMEM184C SRSF11 CTSG LINC02281 PCLO RN7SL604P RNU6-240P SPTLC3 LINC02389 ANXA8L1 RN7SL869P OR6R1P SLC36A4 LRMDA LHPP RN7SL650P ENSG00000169093 ENSG00000276116 DRD2 IGHV1-45
ENSG00000224620 ENSG00000186369 GSTA1 DENND3 RN7SL318P ENSG00000255522 MT-CYB SERPINB6 PCBP2 RSL24D1P3 RN7SKP59 NRXN1 AGT ENSG00000256311 GOLGA5 MAP2K4P1 ASPG MIR30B SPATA6 TMEM45B DLC1 SURF4 ENSG00000234478 WDHD1 EP400
TSPAN18 ZNF839 LOC124902888 MIR6068 ADGRG7 ENSG00000265303 AC009743.1 KDSR STARD3 ENSG00000243440 BEND7 NACAP10 AC004830.2 SIDT1 ENSG00000214051 RNU6-150P MYCBPAP SHOC1 PIGX IQCJ ENSG00000270443 FAM174A-DT ENSG00000274930 TPGS2 CCDC150
PLEKHH2 BMI1 MED7 RNU6-961P AC040896.1 DSG1 ENSG00000229585 LINC01561 SERPINA6 ENSG00000279962 GAPDHP53 ENSG00000260900 MTARC2 HAUS2 NIPBL ABCC3 RNY4P6 ENSG00000205955 ZNF84 PRKD2 NCOA7 KNOP1 LOC105376805 RABGGTB SLC7A7
LOC101929473 RBMS1 ENOSF1 ZFYVE9 ENSG00000230249 RPL23AP91 GLB1 POU5F1 NEGR1 MBD1 EVC NEK2-DT PLEKHA6 NCOA1 LOC101928516 FBXO3 PLA2G12B ARHGAP32 ENSG00000226472 AC092574.2 MBOAT1 CT69 FAM204A MIR1587 RN7SKP143
MYO1H HMGN1P15 MCM3 ICE2 NAP1L1 CNTN1 NUCB2 CDH18 BRI3BPP1 ADGB AL359502.1 SDK1 IL38 ATM ENSG00000270413 ENSG00000252569 BIVM LOC124905012 MISFA NCALD FOXO1 ZNF470 SIRPB2 CMTM5 ENSG00000275400
ENSG00000232098 MINAR2 GDF2 LDLRAD4-AS3 NDUFS2 DMXL2 ENSG00000279609 PLEKHM3 TRPM3 GRHPR VEGFB LOC101929657 ZNF213 RNU7-113P ENSG00000249072 LINC03123 C1orf198 AC080013.6 IL3 SH3GL1P1 EEF1A1P2 ZNF671 LRRC52 EIF3M LATS1
CAMK2D TRAV8-6 AC091045.1 APBA1 NANOG TFIP11 TTC27 CLUHP3 ZNF143-AS1 AC009961.1 CIRSR ENSG00000224463 SULT2B1 GABRP ACTG1P14 OR5P4P KLHL20 HADH MTCO2P19 ENSG00000272273 ENSG00000227945 SLC35G4 PPM1M AC006460.1 SGIP1
ENSG00000259308 ACACA IFT54 SLC1A3 SERPINA11 ENSG00000233877 AC007493.2 AC032019.1 GFOD2 C1QL3 ENSG00000228340 CHD4 ENSG00000273062 ENSG00000224224 CCL17 HSPA2 MIR4508 MAFK FBXO31 ENSG00000227994 LOC105379230 ZNF165 RAB37 BLOC1S2 PDE4D
EDNRB SNRPA1 FAM3B ENSG00000233264 ENTREP2 PPP1R26 LIPA ENSG00000279993 MIR5685 TRBJ1-4 CU104787.1 UNC5D E2F5 HSP90AB5P BCL2L13 ENSG00000213877 PAX8-AS1 CCL3L3 H2BC3 ENSG00000235159 AKAP1 ZNF346 RNU6-936P ENSG00000126861 ZNF507
FTH1P2 ENSG00000267321 VPS41 MC5R LRRC8C-DT CPEB4 FGG HOXB6 BEND6 ENSG00000231565 STMN1 SLC35A5 TLK2P1 SLC16A9 AURKC RRAGC PLEKHB1 HEPACAM2 DEPDC5 AC078842.2 ENSG00000253603 POLR3B CDK14 AC005616.1 SLC15A2
ZNF665 BAG3 ENSG00000184055 STAG3 AC002384.1 MTRF1 ENSG00000271538 PICALM SP100 EOLA1 PIP5K1B ENSG00000278752 BCAR1 MED4 WWC1 CBR3-AS1 KPNB1-DT ENSG00000233396 RPL18AP8 ENSG00000122872 AC091730.1 EPOR ENSG00000213368 CYP2C9 RNU7-175P
RNU6-120P KLHL7 ST6GALNAC2 LINC01203 ENSG00000258282 LINC01250 SCGB1D4 ORC6 SCRN3 MLF2 CHFR LINC00710 MTATP6P20 ENSG00000235645 RNU11 ENSG00000255642 THBS4-AS1 PTCD2P2 OR7E86P SKA2 NRN1L RBISP5 PDHA1P1 LINC01630 MOBP
RAB11FIP2 ENSG00000231516 FBLP1 PDGFRA PRMT3 AL162742.1 CLSTN2-AS1 UBAP2 TDH ADGRV1 RN7SL230P TATDN3 ENSG00000232706 GK2 ZNF93 RNA5SP133 RNU6-774P ACP5 RN7SL23P ENSG00000255315 ENSG00000239265 TF ENSG00000233766 ENSG00000203531 DYRK4
RNF103 RPL10AP9 DTX3 KRTAP2-1 RNU6-412P AC068205.2 PANK1 CCNK CYP4X1 AL133304.2 ENSG00000235036 LOC647132 RND3 CEP83-DT RNA5SP190 IDE ENSG00000250968 RFX5-AS1 AC068880.2 BEND4 ITGA2-AS1 OR6M3P DAAM1 AC016907.2 ZNF701
MTND1P14 AC004946.2 AC010099.4 PLSCR1 ENSG00000267322 FAM20B BDH1 TMA16 ENSG00000255051 SACK1G NPNT AL160291.1 ENSG00000226133 TUBB3P1 ABHD1 ENSG00000249516 ENSG00000225741 C14orf180 SCML2 ENSG00000223455 SLC6A16 MAK UBE2D4 TARS3 ENSG00000279465
LAMTOR5-AS1 SNORD27 RCAN2-DT MRTFA DLGAP2 LINC01098 ALDH1L1 TRMT2B ENSG00000250496 FRMPD3 AC079447.1 NR2C2 RN7SKP157 RNU6-373P ENSG00000249519 USP8 ENSG00000256237 AL139099.1 SLC3A2 NDRG4 PWAR6 PAPPA2 ENSG00000279299 CEP350 EIF2AK3
SMAD1 BCL2L2 CFAP20DC AC004803.1 KCNJ13 ENSG00000267647 GATAD2A FRG2C ENSG00000263963 URGCP C2orf15 ENSG00000156273 ENSG00000274064 ENSG00000254112 ENSG00000251106 GRAMD1C RCC1 ATP5MC1 GJC1 ADCK1 ENSG00000278909 ENSG00000255951 SDR42E2 ENSG00000250182 SHROOM1
ENSG00000257129 LOC105376588 RAI14 RNU6-203P BAG6 ENG AC104237.3 DNAI7 TNPO1 PPP4R2 PCDHGC3 ENSG00000228252 GAB2 RPS24P12 ENSG00000283228 ADGRG2 AP3S2 FHL1 ENSG00000275958 HARS1 TOMM22 DNAAF4 COMMD9 ENSG00000231619 GPR84
ENSG00000170919 CTNND2 RDH10-AS1 NDUFB2 HMBOX1 LRCOL1 SNORD3G ENSG00000225344 PROKR2 SPAG7 ENSG00000233109 RGS20 CORO2A BMPR1B LRIG2 CDK9 SALL4P3 CFAP100 PGAM4P2 GUCA2A LINC01653 CNDP1 USP37 AC022441.1 FABP5P3
ENSG00000280014 SNORA20B RNU6-340P SETD5 ENSG00000223890 MKNK1 FERRY3 IDH1 DLGAP1-AS5 LOC100533629 CPEB2 LINC01298 ASXL1 ENSG00000253528 ENSG00000254181 RNU7-137P ENSG00000272657 AC007950.2 NARS1P2 ENSG00000249808 ENSG00000180663 ALG10B LY9 RN7SL242P ENSG00000213964
ZNF675 AC084824.3 ENSG00000227440 PTPRR RN7SKP218 H2AC8 CDIN1 LINC02052 NIFK ENSG00000277422 MET ITPRID2 SPSB4 DCDC1 ENSG00000216676 TBC1D16 PLIN1 RNU6-275P ENSG00000231219 ENSG00000243300 ATRX LINC01547 OR52B5P NOB1 MPZL2
DCTN4 NCK1 DPP6 ENSG00000238038 TRAV12-3 AC104051.1 LOC102724220 ACSM2A CFAP299 ZFYVE19 IGHD6-13 ANKRD13C-DT RNU6-171P AC011477.2 DPYSL4 TRIM16L C11orf24 RNU6-1128P ENSG00000228426 EDEM3 FTLP8 PPARGC1A SOS1 MAD1L1 CYTH2
ATP2B2 ENSG00000219532 AC087190.1 LRRC7 GIMAP5 ENSG00000225940 MITD1 ARHGAP8 FLI1 FARP2 EPC2 RN7SL847P AL133279.3 EEF1A1P16 MYO16 DIP2C-AS1 NDUFAF4 PPIAP27 LOC124906209 SLF2 MPDU1 CCT6P2 LRRN2 EXOC5 TTC29
